Organism: Rattus norvegicus
Source: Gene Ontology annotations
Aspect: molecular function
Evidence codes: IEA electronic annotation; ISO sequence orthology; ISS sequence or structural similarity

Genes annotated directly (3):
- Hddc2 (HD domain containing 2): enables, IEA
- Nt5c1a (5'-nucleotidase, cytosolic IA): enables, ISO
- Nt5e (5' nucleotidase, ecto): enables, IEA; ISS; ISO

GO term: 5'-deoxynucleotidase activity
Catalysis of the reaction: a 2'-deoxyribonucleoside 5'-phosphate + H2O = a 2'-deoxyribonucleoside + phosphate.
Identifier: GO:0002953
Parent terms: is a 5'-nucleotidase activity
